Organism: Homo sapiens
Source: Harmonizome dataset COSMIC Cell Line Gene CNV Profiles
Set type: cell line
Association: gene-cell line associations by copy number variation of gene across cell lines
Measurement: copy number variation by microarray

High copy number (291):
RAD54B, GEM, FSBP, MIR378D2, SNORA72, RPL30, RIDA, NIPAL2, LAPTM4B, PDP1, CDH17, VIRMA, PRDM14, POP1, RNF19A, RBM12B, POLR2K, TMEM67, SLCO5A1, RBM12B-AS1, LOC100288748, MTDH, KCNS2, CIBAR1-DT, CIBAR1,
SLEAR, SULF1, SPAG1, COX6C, OSR2, FBXO43, TRIQK, SNX31, LINC02906, TRAM1, XKR9, FZD6, ANKRD46, MIR4471, INTS8, TMEM70, ESRP1, STK3, UBE2W, LOC286190, YWHAZ, MIR3151, DPY19L4, TSPYL5, LACTB2,
NCOA2, LY96, RGS22, ELOC, PABPC1, BAALC, TRPA1, LOC100500773, FLJ46284, CTHRC1, ZNF706, STAU2-AS1, MIR3150A, ATP6V1C1, NDUFAF6, UQCRB, SLC25A32, CCNE2, TP53INP1, SBSPON, CPQ, MIR875, GDF6, SDC2, EYA1,
RDH10, RUNX1T1, TERF1, RIPK2, STAU2, MIR3150B, CPNE3, PLEKHF2, PI15, RPL7, KLF10, MIR599, LOC392232, MSC, PTDSS1, MIR5681A, MIR5681B, MIR5680, MIR4661, SLC7A13, UBR5, JPH1, RRM2B, CNGB3, ATP6V0D2,
RMDN1, DCAF13, LOC100130301, GDAP1, OTUD6B, PEX2, REXO1L2P, KCNB2, OSGIN2, ZFHX4-AS1, AZIN1, ZFHX4, PSKH2, HNF4G, FLJ39080, NACA4P, MIR2052, NCALD, WWP1, CFAP418, DECR1, SLC26A7, DCAF4L2, LINC00534, PIP4P2,
CALB1, ODF1, NBN, VPS13B, GRHL2, LRP12, CHMP4C, CHRAC1, CNBD1, SLC10A5, DCSTAMP, PKIA, DPYS, IMPA1, ZC2HC1A, SNX16, ZFAND1, IL7, LOC101241902, STMN2, MRPS28, PMP2, FABP5, FABP4, FABP9,
HEY1, FABP12, AGO2, TPD52, ZBTB10, RIMS2, RSPO2, SYBU, KCNK9, MIR5708, PAG1, ENY2, TRHR, TRAPPC9, NUDCD1, EMC2, EIF3E, PKHD1L1, EBAG9, ZNF704, PTK2, TMEM74, KCNV1, COL22A1, ZFPM2,
ANGPT1, ABRA, OXR1, MIR30D, FAM135B, MIR30B, KHDRBS3, UTP23, ZFAT-AS1, MIR3610, ST3GAL1, LOC286094, RAD21-AS1, RAD21, AARD, EIF3H, ZFAT, LINC00536, MED30, HHLA1, SLC30A8, EFR3A, OC90, COLEC10, MAL2,
TNFRSF11B, DSCC1, CCN3, SAMD12-AS1, ENPP2, TAF2, ASAP1-IT1, EXT1, MIR5194, ASAP1, CYRIB, ADCY8, SACK1A, SACK1A-AS1, SAMD12, ZHX2, GSDMC, DERL1, DEPTOR, MIR4663, C8orf76, RNF139, KLHL38, HAS2, MTBP,
NTAQ1, ATAD2, HAS2-AS1, SNTB1, FBXO32, ZHX1, TYW2, TATDN1, MTSS1, ANXA13, TMEM65, NDUFB9, COL14A1, MRPL13, FAM91A1, FER1L6-AS1, SNORA31, ZNF572, FER1L6, WASHC5, SQLE, NSMCE2, TRIB1, CCDC26, LINC00861,
SNORA25, LRATD2, PCAT1, MATN2, MIR1206, CA2, CA3, RBIS, LRRC69, LOC100132891, E2F5, CRISPLD1, MIR1205, MIR1207, MIR1208, NECAB1, CA13, TMEM64, MMP16, CA1, LRRCC1, SNORD77, RALYL, LINC02912, CCAT1,
NDRG1, POU5F1B, CCN4, MIR2053, SLA, HPYR1, DNAAF11, CSMD3, PHF20L1, TMEM71, TRPS1, KCNQ3, TG, SNORD112, MIR1204, PVT1

Low copy number (4):
IGHG1 MIR4767 PUDP STS

Set: BC-1
